keratan sulfate proteoglycan catabolic process
Macaca mulatta, Gene Ontology annotations

The chemical reactions and pathways resulting in the breakdown of keratan sulfate proteoglycans, which consist of a core protein linked to a keratan sulfate glycosaminoglycan. The keratan sulfate chain is composed of the repeating disaccharide unit beta-(1,4)-N-acetyl-D-glucosamine-beta-(1,3)-galactose, both of which can be sulfated.

Identifier: GO:0042340
Synonyms: keratan sulfate breakdown; keratan sulfate catabolism; keratan sulfate degradation; keratan sulphate catabolic process; keratan sulphate catabolism
Parent terms: is a proteoglycan catabolic process; is a keratan sulfate proteoglycan metabolic process
Aspect: biological process
Evidence codes: IEA electronic annotation

Genes annotated directly (1):
- GLB1 (galactosidase beta 1): involved in, IEA
